Organism: Macaca mulatta
Source: Gene Ontology annotations
Aspect: biological process
Evidence codes: IEA electronic annotation; ISS sequence or structural similarity

Genes annotated directly (1):
- SULF1 (sulfatase 1): involved in, ISS; IEA

GO term: negative regulation of prostatic bud formation
Any process that decreases the rate, frequency, or extent of prostatic bud formation, the morphogenetic process in which a region of the fetal urogenital sinus epithelium is specified to become the prostate, resulting in prostate bud outgrowth.
Identifier: GO:0060686
Parent terms: is a regulation of prostatic bud formation; is a negative regulation of morphogenesis of an epithelium; is a negative regulation of reproductive process
Regulates: negatively regulates prostatic bud formation
